Organism: Homo sapiens
Source: Enrichr library Elsevier Pathway Collection
Set type: genes taking part in a curated pathway
Resource: http://www.transgene.ru/disease-pathways/

Genes (51):
- AGT (angiotensinogen)
- AGTR1 (angiotensin II receptor type 1)
- AGTRAP (angiotensin II receptor associated protein)
- AKT1 (AKT serine/threonine kinase 1)
- ARRB1 (arrestin beta 1)
- ARRB2 (arrestin beta 2)
- ATF2 (activating transcription factor 2)
- BRAF (B-Raf proto-oncogene, serine/threonine kinase)
- EGFR (epidermal growth factor receptor)
- ELK1 (ETS transcription factor ELK1)
- FOS (Fos proto-oncogene, AP-1 transcription factor subunit)
- GNA11 (G protein subunit alpha 11)
- GNAQ (G protein subunit alpha q)
- GRB2 (growth factor receptor bound protein 2)
- HRAS (HRas proto-oncogene, GTPase)
- IKBKB (inhibitor of nuclear factor kappa B kinase subunit beta)
- ITPR1 (inositol 1,4,5-trisphosphate receptor type 1)
- JUN (Jun proto-oncogene, AP-1 transcription factor subunit)
- KRAS (KRas proto-oncogene, GTPase)
- MAP2K1 (mitogen-activated protein kinase kinase 1)
- MAP2K2 (mitogen-activated protein kinase kinase 2)
- MAP2K3 (mitogen-activated protein kinase kinase 3)
- MAP2K4 (mitogen-activated protein kinase kinase 4)
- MAP3K5 (mitogen-activated protein kinase kinase kinase 5)
- MAPK1 (mitogen-activated protein kinase 1)
- MAPK3 (mitogen-activated protein kinase 3)
- MAPK8 (mitogen-activated protein kinase 8)
- MAPK9 (mitogen-activated protein kinase 9)
- MMP1 (matrix metallopeptidase 1)
- MMP2 (matrix metallopeptidase 2)
- MMP3 (matrix metallopeptidase 3)
- MMP9 (matrix metallopeptidase 9)
- MTOR (mechanistic target of rapamycin kinase)
- MYC (MYC proto-oncogene, bHLH transcription factor)
- NFKBIA (NFKB inhibitor alpha)
- PDPK1 (3-phosphoinositide dependent protein kinase 1)
- PIK3CA (phosphatidylinositol-4,5-bisphosphate 3-kinase catalytic subunit alpha)
- PIK3R1 (phosphoinositide-3-kinase regulatory subunit 1)
- PLCB1 (phospholipase C beta 1)
- PRKCD (protein kinase C delta)
- PRKCE (protein kinase C epsilon)
- PTK2B (protein tyrosine kinase 2 beta)
- RAF1 (Raf-1 proto-oncogene, serine/threonine kinase)
- RASGRF1 (Ras protein specific guanine nucleotide releasing factor 1)
- RASGRP1 (RAS guanyl releasing protein 1)
- SHC1 (SHC adaptor protein 1)
- SOS1 (SOS Ras/Rac guanine nucleotide exchange factor 1)
- SRC (SRC proto-oncogene, non-receptor tyrosine kinase)
- TGFB1 (transforming growth factor beta 1)
- TIMP1 (TIMP metallopeptidase inhibitor 1)
- TIMP2 (TIMP metallopeptidase inhibitor 2)

Set: Myocardial Remodeling
